Organism: Homo sapiens
Source: Enrichr library PhenGenI Association 2021
Set type: genes mapped to variants associated with a trait
Resource: https://www.ncbi.nlm.nih.gov/gap/phegeni

Genes (33):
ACKR1, CDH13, CRIM1, CUL3, DOCK10, EI24P5, FCER1A, HCG26P3, HCG27, HCG4P7, HLA-C, HLA-DQA2, HLA-DQB1, IL13, IL4R, LINC00299, LINC01550, LINC02914, LPP, MTCO3P1, NAB2, OPRK1, OR10J7P, OR10J8P, OR6M1,
OR6X1, RAD50, STAT6, SUCLG2, SYNPO2, TLN1, WWP2, ZNF71

Set: Immunoglobulin E
